# THAP9

Organism: Homo sapiens
Source: miEAA, NPInter mature

microRNAs (24):
- hsa-miR-1267
- hsa-miR-1323
- hsa-miR-16-2-3p
- hsa-miR-195-3p
- hsa-miR-202-3p
- hsa-miR-2110
- hsa-miR-3149
- hsa-miR-3163
- hsa-miR-3179
- hsa-miR-4271
- hsa-miR-4458
- hsa-miR-4500
- hsa-miR-495-3p
- hsa-miR-548l
- hsa-miR-548o-3p
- hsa-miR-551b-3p
- hsa-miR-553
- hsa-miR-568
- hsa-miR-582-3p
- hsa-miR-590-3p
- hsa-miR-625-3p
- hsa-miR-643
- hsa-miR-96-5p
- hsa-miR-98-5p
